Bladder-nk cell
Homo sapiens, Harmonizome dataset Tabula Sapiens Gene-Cell Associations

nk cell from bladder associated with CL_0000623 (Tabula Sapiens)

Set type: cell type
Association: gene-cell type associations by differential expression of gene across cell types
Measurement: gene expression by RNA-seq

Genes (100):
NKG7, GZMH, SYCE2, TTN, PRPS2, TPM1, HACD1, PEBP4, NEFH, CACNA2D2, KHK, FXYD2, AGMAT, ASB2, EEF1A2, CSTB, RAB11FIP3, APOA1, SLC25A4, MLLT11, LAPTM4B, PKIA, CLIC3, AK4, PFKP,
GZMB, GSTM3, AKR1B1, C8G, EMC10, NAV1, LYG1, LPCAT1, FILIP1, S100P, WFIKKN1, CMBL, CRYL1, FADS2, SLC16A4, GCHFR, PM20D1, ACTC1, ISYNA1, PPP1R12B, HOPX, SNTA1, C1QB, FDX1, MARCO,
SPINK1, SLC12A5, SLC4A4, ILDR2, AK5, ADAM12, SERPINE2, NCAM1, GUCA1B, MDH1, SC5D, ALDH4A1, PSAT1, TSPAN2, DHRS2, MUC1, CCDC28B, RAMP1, LYPD3, TET1, MYH11, HILPDA, PDLIM5, SYNGR3, PAX6,
BDH2, TESC, SPINK2, USP28, KLRF1, STAC2, TYMS, FASN, TPM2, SPOCD1, FTL, ACTA2, RNF208, S100A9, MYL9, MEIS2, SUCLG1, SLC16A1, SEC61A2, TPMT, C1QA, MLF1, TTC38, AGFG2, TRIM24
